Organism: Rattus norvegicus
Source: Reactome, Enrichment Map gene sets
Note: members projected from human orthologs

Genes (8):
Hbb-b1, Ca2, Aqp1, Rhag, Ca1, Ca4, Hba1, Slc4a1

Pathway: Erythrocytes take up oxygen and release carbon dioxide
Identifier: 10185901
